Organism: Homo sapiens
Source: Human Phenotype Ontology gene annotations

Genes with this phenotype in their diseases (29):
- ABCA12 (ATP binding cassette subfamily A member 12): Lamellar ichthyosis (ORPHA:313, frequent)
- ALOX12B (arachidonate 12-lipoxygenase, 12R type): Lamellar ichthyosis (ORPHA:313, frequent)
- ALOXE3 (arachidonate epidermal lipoxygenase 3): Lamellar ichthyosis (ORPHA:313, frequent)
- ASPRV1 (aspartic peptidase retroviral like 1): Lamellar ichthyosis (ORPHA:313, frequent)
- CLDN1 (claudin 1): Neonatal ichthyosis-sclerosing cholangitis syndrome (ORPHA:59303, very frequent)
- COL17A1 (collagen type XVII alpha 1 chain): epidermolysis bullosa, junctional 4, intermediate (OMIM:619787, 3/3); Localized junctional epidermolysis bullosa (ORPHA:251393, occasional); Intermediate generalized junctional epidermolysis bullosa (ORPHA:79402, very frequent)
- CYP4F22 (cytochrome P450 family 4 subfamily F member 22): Lamellar ichthyosis (ORPHA:313, frequent)
- EBP (EBP cholestenol delta-isomerase): X-linked dominant chondrodysplasia punctata (ORPHA:35173, occasional)
- GATA1 (GATA binding protein 1): Congenital erythropoietic porphyria (ORPHA:79277, occasional)
- GJB2 (gap junction protein beta 2): KID syndrome (ORPHA:477, frequent); ichthyosis, hystrix-like, with hearing loss (OMIM:602540)
- GJB6 (gap junction protein beta 6): KID syndrome (ORPHA:477, frequent)
- ITGB4 (integrin subunit beta 4): Epidermolysis bullosa simplex with pyloric atresia (ORPHA:158684, occasional); Localized junctional epidermolysis bullosa (ORPHA:251393, occasional); Intermediate generalized junctional epidermolysis bullosa (ORPHA:79402, very frequent)
- KDF1 (keratinocyte differentiation factor 1): ectodermal dysplasia 12, hypohidrotic/hair/tooth/nail type (OMIM:617337, 1/6)
- LAMA3 (laminin subunit alpha 3): Intermediate generalized junctional epidermolysis bullosa (ORPHA:79402, very frequent)
- LAMB3 (laminin subunit beta 3): Intermediate generalized junctional epidermolysis bullosa (ORPHA:79402, very frequent)
- LAMC2 (laminin subunit gamma 2): Intermediate generalized junctional epidermolysis bullosa (ORPHA:79402, very frequent)
- LIPN (lipase family member N): Lamellar ichthyosis (ORPHA:313, frequent)
- LRP1 (LDL receptor related protein 1): Keratosis follicularis spinulosa decalvans (ORPHA:2340, frequent)
- MBTPS2 (membrane bound transcription factor peptidase, site 2): keratosis follicularis spinulosa decalvans, X-linked (OMIM:308800); Keratosis follicularis spinulosa decalvans (ORPHA:2340, frequent)
- NIPAL4 (NIPA like domain containing 4): Lamellar ichthyosis (ORPHA:313, frequent)
- NSDHL (NAD(P) dependent 3-beta-hydroxysteroid dehydrogenase NSDHL): CHILD syndrome (ORPHA:139, occasional)
- PLEC (plectin): epidermolysis bullosa simplex 5B, with muscular dystrophy (OMIM:226670); Epidermolysis bullosa simplex with pyloric atresia (ORPHA:158684, occasional)
- RHOA (ras homolog family member A): ectodermal dysplasia with facial dysmorphism and acral, ocular, and brain anomalies (OMIM:618727, 3/7)
- SAT1 (spermidine/spermine N1-acetyltransferase 1): Keratosis follicularis spinulosa decalvans (ORPHA:2340, frequent)
- SDR9C7 (short chain dehydrogenase/reductase family 9C member 7): Lamellar ichthyosis (ORPHA:313, frequent)
- SULT2B1 (sulfotransferase family 2B member 1): Lamellar ichthyosis (ORPHA:313, frequent)
- TGM1 (transglutaminase 1): Lamellar ichthyosis (ORPHA:313, frequent)
- UROD (uroporphyrinogen decarboxylase): Hepatoerythropoietic porphyria (ORPHA:95159, occasional)
- UROS (uroporphyrinogen III synthase): Congenital erythropoietic porphyria (ORPHA:79277, occasional)

Phenotype: Scarring alopecia of scalp
Identifier: HP:0004552
Synonyms: Cicatricial alopecia
Parent terms: is a Atypical scarring of skin; is a Alopecia of scalp
